Organism: Sus scrofa
Source: Gene Ontology annotations
Aspect: biological process
Evidence codes: IEA electronic annotation

Genes annotated directly (1):
- TRIM21 (tripartite motif containing 21): involved in, IEA

Further genes annotated to more specific terms (1):
UBXN1

GO term: negative regulation of protein deubiquitination
Any process that decreases the frequency, rate or extent of protein deubiquitination. Protein deubiquitination is the removal of one or more ubiquitin groups from a protein.
Identifier: GO:0090086
Parent terms: is a regulation of protein deubiquitination; is a negative regulation of protein modification by small protein conjugation or removal
Regulates: negatively regulates protein deubiquitination
Child terms with annotated genes: negative regulation of protein K48-linked deubiquitination (1)
